Gene list: Bone Resorption
Species: Homo sapiens
Database: Harmonizome dataset HuGE Navigator Gene-Phenotype Associations
Set type: phenotype
Association: gene-phenotype associations by automated GWAS curation
Measurement: genetic association by text-mining

Genes (27):
ACTN3, ALAD, APOB, APOE, CIITA, CLEC10A, CYP1A1, ESR1, FDPS, HSPA1L, HSPA2, IFNG, IL1A, IL1B, IL1R1, IL6, MIF, MTHFR, NOD1, NR3C1, PTH1R, TAS1R3, TNF, TNFRSF11A, TNFRSF11B,
TNFSF11, VDR
